Set: Thyroid ectopia ORPHA:95712
Species: Homo sapiens
Database: Enrichr library Orphanet Augmented 2021
Set type: genes associated with a disease
Resource: http://www.orphadata.org/

Genes (102):
AC009237, AC009238, AFAP1L1, AJUBA, ANKRD1, ANXA2, BMP1, CARD10, CAV1, CAV2, CAVIN1, CCN1, CCNO, CD151, CDC42EP1, CDH16, CGB7, CGB8, CHST3, CLCF1, DCBLD2, DKK1, EPHA2, EVA1A, FHL2,
FOSL1, FOXC1, FOXD1, FSTL3, GATA6, GJA3, GPR39, GPRC5A, HOXA3, HOXB5, HOXB6, HOXB7, HOXB8, HOXB9, HOXC8, HOXC9, HOXD11, HOXD9, IER3, IGFBP6, IL11, IRAK1, ITGA3, KAAG1, KIFC3,
KRT18, KRT7, KRT8, KRT80, KRT81, LAMB3, LIF, LMNA, LOXL2, LRRC8E, LRRN4, LY6K, MCIDAS, MELTF, MET, MYEOV, MYH16, MYO1C, MYPN, NKX2-5, P4HA2, PAX8, PHLDA2, PITX2, PKM,
PLAU, PPARG, PPIC, PROCR, PSORS1C1, PVR, RPSAP52, S100A2, S100A3, SBK3, SERPINE1, SERPINH1, SH3RF2, SPHK1, SPR, SYDE1, TBX20, TEAD4, TM4SF1, TNFRSF12A, TRIP10, TUBA1C, TUBB6, UCN2, ULBP2,
WT1, ZBTB45P2
